GO term: regulation of transepithelial transport
Species: Sus scrofa
Database: Gene Ontology annotations
Description: Any process that modulates the frequency, rate or extent of transepithelial transport.
Identifier: GO:0150111
Parent terms: is a regulation of transport
Regulates: regulates transepithelial transport
Aspect: biological process
Evidence codes: IEA electronic annotation

Genes annotated directly (2):
- ACTB (actin beta): involved in, IEA
- ACTG1 (actin gamma 1): involved in, IEA
